Organism: Homo sapiens
Source: Harmonizome dataset Reactome Pathways
Set type: pathway
Association: protein-pathway associations from curated pathways
Measurement: association by literature curation

Genes (9):
F10, F2, F7, F9, GAS6, GGCX, PROC, PROS1, PROZ

Gene set: Gamma-carboxylation of protein precursors
Link: http://www.reactome.org/PathwayBrowser/#/R-HSA-159740
